alanine transmembrane transporter activity
Danio rerio, Gene Ontology annotations

Enables the transfer of alanine from one side of a membrane to the other. Alanine is 2-aminopropanoic acid.

Identifier: GO:0022858
Parent terms: is a neutral L-amino acid transmembrane transporter activity; is a carboxylic acid transmembrane transporter activity
Child terms with annotated genes: alanine:sodium symporter activity (2)
Aspect: molecular function
Evidence codes: IBA biological aspect of ancestor

Genes annotated directly (1):
- slc6a14 (solute carrier family 6 member 14): enables, IBA

Further genes annotated to more specific terms (2):
slc38a7 slc38a2
